GO term: fatty acid derivative metabolic process
Species: Mus musculus
Database: Gene Ontology annotations
Description: The chemical reactions and pathways involving fatty acid derivative.
Identifier: GO:1901568
Synonyms: fatty acid derivative metabolism
Parent terms: is a lipid metabolic process
Child terms with annotated genes: wax metabolic process (3); fatty-acyl-CoA metabolic process (32); leukotriene B4 metabolic process (13); fatty acid primary amide metabolic process (2); fatty acid derivative catabolic process (33); fatty acid derivative biosynthetic process (27); leukotriene A4 metabolic process (2); fatty alcohol metabolic process (2); lipoxin A4 metabolic process (5); lipoxin B4 metabolic process (2)
Aspect: biological process
Evidence codes: IEA electronic annotation; IMP mutant phenotype

Genes annotated directly (2):
- Fabp1 (fatty acid binding protein 1, liver): acts upstream of or within, IMP (occurs in liver; has input fatty acid ester) PMID:12670956
- Far1 (fatty acyl CoA reductase 1): involved in, IEA

Further genes annotated to more specific terms (68):
- Awat2 (acyl-CoA wax alcohol acyltransferase 2)
- Cyp4a10 (cytochrome P450, family 4, subfamily a, polypeptide 10)
- Acsl6 (acyl-CoA synthetase long-chain family member 6)
- Cyp4f14 (cytochrome P450, family 4, subfamily f, polypeptide 14)
- Slc27a5 (solute carrier family 27 (fatty acid transporter), member 5)
- Nudt19 (nudix hydrolase 19)
- Alox8 (arachidonate 8-lipoxygenase)
- Dbt (dihydrolipoamide branched chain transacylase E2)
- Mmut (methylmalonyl-Coenzyme A mutase)
- Alox15 (arachidonate 15-lipoxygenase)
- Elovl3 (ELOVL fatty acid elongase 3)
- Acsl3 (acyl-CoA synthetase long-chain family member 3)
- Pam (peptidylglycine alpha-amidating monooxygenase)
- Cyp4f40 (cytochrome P450, family 4, subfamily f, polypeptide 40)
- Adhfe1 (alcohol dehydrogenase, iron containing, 1)
- Acot7 (acyl-CoA thioesterase 7)
- Hsd17b4 (hydroxysteroid (17-beta) dehydrogenase 4)
- Bckdhb (branched chain ketoacid dehydrogenase E1, beta polypeptide)
- Aldh3a2 (aldehyde dehydrogenase family 3, subfamily A2)
- Cyp4a32 (cytochrome P450, family 4, subfamily a, polypeptide 32)
- Acsl5 (acyl-CoA synthetase long-chain family member 5)
- Elovl5 (ELOVL fatty acid elongase 5)
- Oxct1 (3-oxoacid CoA transferase 1)
- Dgat1 (diacylglycerol O-acyltransferase 1)
- Cyp4a12a (cytochrome P450, family 4, subfamily a, polypeptide 12a)
- Cbr1 (carbonyl reductase 1)
- Cyp4a14 (cytochrome P450, family 4, subfamily a, polypeptide 14)
- Ptgr1 (prostaglandin reductase 1)
- Cyp4a29 (cytochrome P450, family 4, subfamily a, polypeptide 29)
- Abhd16a (abhydrolase domain containing 16A)
- Lypla2 (lysophospholipase 2)
- Abcd1 (ATP-binding cassette, sub-family D member 1)
- Elovl7 (ELOVL fatty acid elongase 7)
- Acot2 (acyl-CoA thioesterase 2)
- Cyp4a30b (cytochrome P450, family 4, subfamily a, polypeptide 30b)
- Bckdha (branched chain ketoacid dehydrogenase E1, alpha polypeptide)
- Dpep2 (dipeptidase 2)
- Dgat2 (diacylglycerol O-acyltransferase 2)
- Cyp4a12b (cytochrome P450, family 4, subfamily a, polypeptide 12B)
- Ggt5 (gamma-glutamyltransferase 5)
- Cyp4f18 (cytochrome P450, family 4, subfamily f, polypeptide 18)
- Hmgcll1 (3-hydroxymethyl-3-methylglutaryl-Coenzyme A lyase-like 1)
- Nudt8 (nudix hydrolase 8)
- Alox5 (arachidonate 5-lipoxygenase)
- Fitm2 (fat storage-inducing transmembrane protein 2)
- Pecr (peroxisomal trans-2-enoyl-CoA reductase)
- Hmgcl (3-hydroxy-3-methylglutaryl-Coenzyme A lyase)
- Elovl1 (ELOVL fatty acid elongase 1)
- Far2 (fatty acyl CoA reductase 2)
- Dpep1 (dipeptidase 1)
- Dld (dihydrolipoamide dehydrogenase)
- Acsl1 (acyl-CoA synthetase long-chain family member 1)
- Them5 (thioesterase superfamily member 5)
- Cyp4f15 (cytochrome P450, family 4, subfamily f, polypeptide 15)
- Nudt7 (nudix hydrolase 7)
- Cyp4a31 (cytochrome P450, family 4, subfamily a, polypeptide 31)
- Gcdh (glutaryl-Coenzyme A dehydrogenase)
- Elovl4 (ELOVL fatty acid elongase 4)
- Oxct2b (3-oxoacid CoA transferase 2B)
- Oxct2a (3-oxoacid CoA transferase 2A)
- Hmgcs2 (3-hydroxy-3-methylglutaryl-Coenzyme A synthase 2)
- Elovl6 (ELOVL fatty acid elongase 6)
- Acat1 (acetyl-Coenzyme A acetyltransferase 1)
- Alox12 (arachidonate 12-lipoxygenase)
- Fasn (fatty acid synthase)
- Acsl4 (acyl-CoA synthetase long-chain family member 4)
- Hpgd (hydroxyprostaglandin dehydrogenase 15 (NAD))
- Cbr1b (carbonyl reductase 1B)
